Organism: Homo sapiens
Source: DisGeNET, all sources
Class: Disease or Syndrome

Score below 0.1, mostly text-mined (7):
PITX2, SCN5A, ALB, ANGPT1, IL6, TM7SF2, SLC30A1

Disease: Atrial tachycardia
UMLS: C0546959
